Curated gene-disease associations, DisGeNET
Organism: Homo sapiens

MICROPHTHALMIA, ISOLATED 8: ALDH1A3
MICROPHTHALMIA, ISOLATED, WITH COLOBOMA 10: RBP4
MICROPHTHALMIA, ISOLATED, WITH COLOBOMA 5 (disorder): SHH
MICROPHTHALMIA, ISOLATED, WITH COLOBOMA 6: GDF3, GDF6
MICROPHTHALMIA, ISOLATED, WITH COLOBOMA 7: ABCB6
MICROPHTHALMIA, ISOLATED, WITH COLOBOMA 9: TENM3
MICROPHTHALMIA, SYNDROMIC 11: VAX1
MICROPHTHALMIA, SYNDROMIC 12: RARB
MICROPHTHALMIA, SYNDROMIC 13: HMGB3
MICROPHTHALMIA, SYNDROMIC 6 (disorder): BMP4
MICROPHTHALMIA, SYNDROMIC 7: HCCS, NDUFB11, COX7B
MICROPHTHALMIA, SYNDROMIC 8: SNX3
MICROPHTHALMIA/COLOBOMA AND SKELETAL DYSPLASIA SYNDROME: MAB21L2
MICROSPHEROPHAKIA AND/OR MEGALOCORNEA, WITH ECTOPIA LENTIS AND WITH OR WITHOUT SECONDARY GLAUCOMA: LTBP2
MICROVASCULAR COMPLICATIONS OF DIABETES, SUSCEPTIBILITY TO, 1(finding): VEGFA
MICROVASCULAR COMPLICATIONS OF DIABETES, SUSCEPTIBILITY TO, 2 (finding): EPO
MICROVASCULAR COMPLICATIONS OF DIABETES, SUSCEPTIBILITY TO, 3 (finding): ACE
MICROVASCULAR COMPLICATIONS OF DIABETES, SUSCEPTIBILITY TO, 4 (finding): IL1RN
MICROVASCULAR COMPLICATIONS OF DIABETES, SUSCEPTIBILITY TO, 5 (finding): PON1
MICROVASCULAR COMPLICATIONS OF DIABETES, SUSCEPTIBILITY TO, 6 (finding): SOD2
MICROVASCULAR COMPLICATIONS OF DIABETES, SUSCEPTIBILITY TO, 7 (finding): HFE
MIDFACE HYPOPLASIA, HEARING IMPAIRMENT, ELLIPTOCYTOSIS, AND NEPHROCALCINOSIS: AMMECR1
MIGRAINE WITH OR WITHOUT AURA, SUSCEPTIBILITY TO, 1: EDNRA, ESR1, TNF
MIGRAINE WITH OR WITHOUT AURA, SUSCEPTIBILITY TO, 13: KCNK18
MIGRAINE, FAMILIAL HEMIPLEGIC, 2: ATP1A2
MILES-CARPENTER X-LINKED MENTAL RETARDATION SYNDROME: ZC4H2
MINICORE MYOPATHY WITH EXTERNAL OPHTHALMOPLEGIA (disorder): RYR1
MIRAGE SYNDROME: SAMD9
MIRROR MOVEMENTS 1: DCC
MIRROR MOVEMENTS 2: RAD51
MIRROR MOVEMENTS 3: DNAL4
MIRROR MOVEMENTS 4: NTN1
MITOCHONDRIAL COMPLEX I DEFICIENCY, MITOCHONDRIAL TYPE 1: ND3
MITOCHONDRIAL COMPLEX I DEFICIENCY, NUCLEAR TYPE 10: NDUFAF2
MITOCHONDRIAL COMPLEX I DEFICIENCY, NUCLEAR TYPE 11: NDUFAF1
MITOCHONDRIAL COMPLEX I DEFICIENCY, NUCLEAR TYPE 12: NDUFA1
MITOCHONDRIAL COMPLEX I DEFICIENCY, NUCLEAR TYPE 13: NDUFA2
MITOCHONDRIAL COMPLEX I DEFICIENCY, NUCLEAR TYPE 14: NDUFA11
MITOCHONDRIAL COMPLEX I DEFICIENCY, NUCLEAR TYPE 15: NDUFAF4
MITOCHONDRIAL COMPLEX I DEFICIENCY, NUCLEAR TYPE 16: NDUFAF5
